Gene set: histone H2A acetylation (GO:0043968)
Species: Drosophila melanogaster
Database: FlyEnrichr library GO Biological Process GeneRIF
Set type: genes linked to the term through PubMed papers that mention both

Genes (9):
- Sin3A (Sin3A)
- Tip60 (Tat interactive protein 60kDa)
- ttk (tramtrack)
- sima (similar)
- nej (nejire)
- Myc (Myc)
- 192347
- HDAC1 (Histone deacetylase 1)
- Etl1 (Etl1)
